GO0046085 adenosine metabolic process
Homo sapiens, miEAA, miRWalk GO mature

microRNAs (6):
- hsa-miR-122-5p
- hsa-miR-320a-3p
- hsa-let-7b-5p
- hsa-miR-16-5p
- hsa-miR-335-5p
- hsa-miR-30a-5p
